rhombomere 5
Danio rerio, FishEnrichr library Phenotype GeneRIF Predicted zscore

Set type: genes predicted for the term from their co-expression with genes already linked to it

Genes (104):
nkx6-2 otx2a smo six3b olig4 snai1b meis3 cdx4 hoxc9a sox2 sae1 dpy30 gar1 dla myf5 her12 znfl1 nop10 frem1b arf1 nog1 fgf3 wls kri1 cers2b
gbx1 cdh2 fbl prickle1a pax3a rax cyp26a1 hspb1 fgfr1a hoxb1a ewsr1a lfng boc crabp2b fezf2 sp9 lamb1a her1 sec31a gli2a yap1 her8a hes6 rps19 bmp2b
mespba plod1a efnb2b cemip2 igf2bp1 epha4a msgn1 foxc1a ccndx pes1 hes3 fzd7a bms1 cxcl12b gata2a dlx3b her2 foxi1 nkx2.7 wnt5b vangl2 cldn5a gli2b selenoh greb1
jun fgf8a nom1 tfap2c cdx1a apela ybx1 meox1 pax3b lama1 irx7 dld nog2 tbx16l sfrp1a lft1 rad51 cyp2aa9 dag1 wnt3a hoxd4a serpinh1b gli1 hells neurog1
alcamb nrarpa cdkn1ca ripply1
